microRNA set: negative regulation of cytokine production (GO:0001818)
Species: Homo sapiens
Database: miEAA, GO Annotations indirect mature

microRNAs (482):
hsa-let-7a-5p, hsa-let-7b-5p, hsa-let-7c-5p, hsa-miR-1-3p, hsa-miR-1-5p, hsa-miR-101-3p, hsa-miR-103a-3p, hsa-miR-106a-3p, hsa-miR-106a-5p, hsa-miR-106b-3p, hsa-miR-106b-5p, hsa-miR-107, hsa-miR-10a-5p, hsa-miR-10b-5p, hsa-miR-1183, hsa-miR-1199-3p, hsa-miR-1206, hsa-miR-1207-3p, hsa-miR-122-5p, hsa-miR-1224-3p, hsa-miR-1224-5p, hsa-miR-1226-5p, hsa-miR-1228-3p, hsa-miR-122b-3p, hsa-miR-1231,
hsa-miR-1233-5p, hsa-miR-124-3p, hsa-miR-124-5p, hsa-miR-125a-3p, hsa-miR-125b-5p, hsa-miR-1262, hsa-miR-1267, hsa-miR-1271-5p, hsa-miR-1275, hsa-miR-1277-5p, hsa-miR-128-3p, hsa-miR-129-1-3p, hsa-miR-129-2-3p, hsa-miR-129-5p, hsa-miR-1296-3p, hsa-miR-1297, hsa-miR-1299, hsa-miR-130a-3p, hsa-miR-130b-3p, hsa-miR-132-3p, hsa-miR-135a-3p, hsa-miR-142-3p, hsa-miR-142-5p, hsa-miR-143-5p, hsa-miR-146a-5p,
hsa-miR-146b-5p, hsa-miR-148a-3p, hsa-miR-148b-3p, hsa-miR-149-3p, hsa-miR-149-5p, hsa-miR-150-5p, hsa-miR-151a-5p, hsa-miR-152-3p, hsa-miR-152-5p, hsa-miR-153-3p, hsa-miR-155-5p, hsa-miR-15a-5p, hsa-miR-15b-5p, hsa-miR-16-2-3p, hsa-miR-16-5p, hsa-miR-17-5p, hsa-miR-181a-5p, hsa-miR-181b-5p, hsa-miR-181c-5p, hsa-miR-181d-5p, hsa-miR-182-5p, hsa-miR-1827, hsa-miR-185-3p, hsa-miR-186-3p, hsa-miR-18a-5p,
hsa-miR-18b-5p, hsa-miR-1908-3p, hsa-miR-190a-3p, hsa-miR-1910-3p, hsa-miR-1915-3p, hsa-miR-194-5p, hsa-miR-195-3p, hsa-miR-195-5p, hsa-miR-196a-3p, hsa-miR-196a-5p, hsa-miR-197-5p, hsa-miR-19a-3p, hsa-miR-19b-3p, hsa-miR-204-3p, hsa-miR-204-5p, hsa-miR-205-3p, hsa-miR-2054, hsa-miR-20a-5p, hsa-miR-20b-5p, hsa-miR-21-3p, hsa-miR-21-5p, hsa-miR-210-3p, hsa-miR-2110, hsa-miR-2114-5p, hsa-miR-2116-3p,
hsa-miR-214-3p, hsa-miR-218-5p, hsa-miR-224-5p, hsa-miR-2276-3p, hsa-miR-2276-5p, hsa-miR-2355-5p, hsa-miR-24-3p, hsa-miR-2682-5p, hsa-miR-26a-5p, hsa-miR-26b-3p, hsa-miR-26b-5p, hsa-miR-27a-3p, hsa-miR-28-5p, hsa-miR-298, hsa-miR-29a-5p, hsa-miR-301a-3p, hsa-miR-301b-3p, hsa-miR-302c-3p, hsa-miR-3065-5p, hsa-miR-3074-3p, hsa-miR-30a-3p, hsa-miR-30d-3p, hsa-miR-30e-3p, hsa-miR-31-5p, hsa-miR-3116,
hsa-miR-3120-5p, hsa-miR-3125, hsa-miR-3126-5p, hsa-miR-3127-3p, hsa-miR-3130-3p, hsa-miR-3132, hsa-miR-3135b, hsa-miR-3140-3p, hsa-miR-3150a-3p, hsa-miR-3152-5p, hsa-miR-3173-3p, hsa-miR-3183, hsa-miR-3184-5p, hsa-miR-3189-3p, hsa-miR-3190-5p, hsa-miR-3192-5p, hsa-miR-32-3p, hsa-miR-32-5p, hsa-miR-320b, hsa-miR-335-3p, hsa-miR-335-5p, hsa-miR-339-5p, hsa-miR-340-5p, hsa-miR-342-3p, hsa-miR-342-5p,
hsa-miR-34a-5p, hsa-miR-34b-5p, hsa-miR-34c-5p, hsa-miR-3606-3p, hsa-miR-3609, hsa-miR-3617-3p, hsa-miR-3619-5p, hsa-miR-3646, hsa-miR-3649, hsa-miR-3650, hsa-miR-3652, hsa-miR-3658, hsa-miR-3662, hsa-miR-3666, hsa-miR-367-5p, hsa-miR-3675-3p, hsa-miR-3680-3p, hsa-miR-3686, hsa-miR-3689d, hsa-miR-3692-5p, hsa-miR-376c-3p, hsa-miR-378a-5p, hsa-miR-381-5p, hsa-miR-3916, hsa-miR-3918,
hsa-miR-3925-5p, hsa-miR-3926, hsa-miR-3934-5p, hsa-miR-3936, hsa-miR-3940-3p, hsa-miR-423-5p, hsa-miR-424-5p, hsa-miR-4251, hsa-miR-4255, hsa-miR-4258, hsa-miR-4263, hsa-miR-4269, hsa-miR-4282, hsa-miR-4283, hsa-miR-4284, hsa-miR-4291, hsa-miR-4295, hsa-miR-4314, hsa-miR-4316, hsa-miR-4317, hsa-miR-4324, hsa-miR-4328, hsa-miR-4423-5p, hsa-miR-4426, hsa-miR-4430,
hsa-miR-4436b-3p, hsa-miR-4437, hsa-miR-4446-5p, hsa-miR-4447, hsa-miR-4450, hsa-miR-4451, hsa-miR-4465, hsa-miR-4469, hsa-miR-4472, hsa-miR-448, hsa-miR-4481, hsa-miR-4492, hsa-miR-4493, hsa-miR-4498, hsa-miR-449a, hsa-miR-449b-3p, hsa-miR-449b-5p, hsa-miR-449c-5p, hsa-miR-450a-2-3p, hsa-miR-450b-5p, hsa-miR-4510, hsa-miR-4512, hsa-miR-4514, hsa-miR-451b, hsa-miR-4524a-5p,
hsa-miR-4524b-5p, hsa-miR-4525, hsa-miR-4528, hsa-miR-4530, hsa-miR-4533, hsa-miR-454-3p, hsa-miR-455-3p, hsa-miR-4632-5p, hsa-miR-4635, hsa-miR-4645-3p, hsa-miR-4646-5p, hsa-miR-4647, hsa-miR-4651, hsa-miR-4662b, hsa-miR-4663, hsa-miR-4664-5p, hsa-miR-4665-5p, hsa-miR-4684-5p, hsa-miR-4685-5p, hsa-miR-4692, hsa-miR-4696, hsa-miR-4701-3p, hsa-miR-4701-5p, hsa-miR-4710, hsa-miR-4713-5p,
hsa-miR-4723-3p, hsa-miR-4723-5p, hsa-miR-4728-3p, hsa-miR-4728-5p, hsa-miR-4731-3p, hsa-miR-4731-5p, hsa-miR-4735-3p, hsa-miR-4737, hsa-miR-4742-5p, hsa-miR-4745-5p, hsa-miR-4747-5p, hsa-miR-4751, hsa-miR-4755-5p, hsa-miR-4761-5p, hsa-miR-4764-3p, hsa-miR-4772-5p, hsa-miR-4779, hsa-miR-4780, hsa-miR-4782-5p, hsa-miR-4786-3p, hsa-miR-4795-5p, hsa-miR-4796-3p, hsa-miR-4801, hsa-miR-483-3p, hsa-miR-485-3p,
hsa-miR-494-3p, hsa-miR-497-5p, hsa-miR-498-5p, hsa-miR-499b-3p, hsa-miR-5001-5p, hsa-miR-5003-3p, hsa-miR-5004-5p, hsa-miR-5006-3p, hsa-miR-500a-3p, hsa-miR-500a-5p, hsa-miR-501-5p, hsa-miR-5010-5p, hsa-miR-5011-5p, hsa-miR-503-3p, hsa-miR-503-5p, hsa-miR-504-3p, hsa-miR-505-3p, hsa-miR-507, hsa-miR-508-5p, hsa-miR-5088-5p, hsa-miR-5089-5p, hsa-miR-5094, hsa-miR-513a-3p, hsa-miR-513a-5p, hsa-miR-513b-5p,
hsa-miR-513c-3p, hsa-miR-516b-5p, hsa-miR-5196-5p, hsa-miR-5197-3p, hsa-miR-519a-3p, hsa-miR-519b-3p, hsa-miR-519c-3p, hsa-miR-519d-3p, hsa-miR-520f-3p, hsa-miR-526b-3p, hsa-miR-526b-5p, hsa-miR-532-3p, hsa-miR-539-3p, hsa-miR-545-3p, hsa-miR-548ah-5p, hsa-miR-548au-3p, hsa-miR-548av-3p, hsa-miR-548az-5p, hsa-miR-548c-3p, hsa-miR-548m, hsa-miR-548n, hsa-miR-548s, hsa-miR-548t-5p, hsa-miR-552-3p, hsa-miR-557,
hsa-miR-5584-5p, hsa-miR-5586-3p, hsa-miR-5589-5p, hsa-miR-5590-3p, hsa-miR-5697, hsa-miR-5698, hsa-miR-5706, hsa-miR-576-5p, hsa-miR-577, hsa-miR-589-5p, hsa-miR-605-3p, hsa-miR-606, hsa-miR-608, hsa-miR-6083, hsa-miR-6085, hsa-miR-6126, hsa-miR-6127, hsa-miR-6128, hsa-miR-6129, hsa-miR-6130, hsa-miR-6133, hsa-miR-615-3p, hsa-miR-619-5p, hsa-miR-623, hsa-miR-625-5p,
hsa-miR-627-3p, hsa-miR-629-3p, hsa-miR-640, hsa-miR-642a-5p, hsa-miR-646, hsa-miR-6499-3p, hsa-miR-6501-5p, hsa-miR-6504-3p, hsa-miR-6505-5p, hsa-miR-6506-5p, hsa-miR-6511a-5p, hsa-miR-6512-3p, hsa-miR-6514-3p, hsa-miR-660-3p, hsa-miR-661, hsa-miR-664a-3p, hsa-miR-6715b-5p, hsa-miR-6720-5p, hsa-miR-6734-5p, hsa-miR-6735-5p, hsa-miR-6736-3p, hsa-miR-6736-5p, hsa-miR-6737-5p, hsa-miR-6742-5p, hsa-miR-6747-5p,
hsa-miR-6749-3p, hsa-miR-6750-3p, hsa-miR-6750-5p, hsa-miR-6756-3p, hsa-miR-6756-5p, hsa-miR-6757-3p, hsa-miR-6758-5p, hsa-miR-6760-5p, hsa-miR-6762-5p, hsa-miR-6763-5p, hsa-miR-6764-5p, hsa-miR-6765-3p, hsa-miR-6766-5p, hsa-miR-6769b-3p, hsa-miR-6776-5p, hsa-miR-6778-3p, hsa-miR-6778-5p, hsa-miR-6780b-3p, hsa-miR-6782-3p, hsa-miR-6785-5p, hsa-miR-6790-3p, hsa-miR-6791-3p, hsa-miR-6804-3p, hsa-miR-6804-5p, hsa-miR-6805-5p,
hsa-miR-6807-5p, hsa-miR-6810-5p, hsa-miR-6812-5p, hsa-miR-6813-5p, hsa-miR-6817-3p, hsa-miR-6819-5p, hsa-miR-6821-3p, hsa-miR-6822-5p, hsa-miR-6825-5p, hsa-miR-6829-3p, hsa-miR-6832-3p, hsa-miR-6832-5p, hsa-miR-6834-5p, hsa-miR-6836-3p, hsa-miR-6837-5p, hsa-miR-6838-5p, hsa-miR-6845-3p, hsa-miR-6845-5p, hsa-miR-6846-5p, hsa-miR-6848-5p, hsa-miR-6849-3p, hsa-miR-6851-5p, hsa-miR-6853-3p, hsa-miR-6853-5p, hsa-miR-6856-5p,
hsa-miR-6857-5p, hsa-miR-6859-5p, hsa-miR-6861-3p, hsa-miR-6864-5p, hsa-miR-6867-3p, hsa-miR-6870-5p, hsa-miR-6873-3p, hsa-miR-6873-5p, hsa-miR-6874-5p, hsa-miR-6875-5p, hsa-miR-6879-5p, hsa-miR-6881-3p, hsa-miR-6881-5p, hsa-miR-6883-5p, hsa-miR-6886-5p, hsa-miR-6888-3p, hsa-miR-6888-5p, hsa-miR-6891-5p, hsa-miR-6892-3p, hsa-miR-6894-3p, hsa-miR-7-1-3p, hsa-miR-7-2-3p, hsa-miR-7-5p, hsa-miR-708-3p, hsa-miR-7106-5p,
hsa-miR-7108-3p, hsa-miR-7110-3p, hsa-miR-7111-5p, hsa-miR-7150, hsa-miR-7153-5p, hsa-miR-7160-5p, hsa-miR-744-3p, hsa-miR-744-5p, hsa-miR-761, hsa-miR-762, hsa-miR-764, hsa-miR-765, hsa-miR-766-3p, hsa-miR-7843-5p, hsa-miR-7856-5p, hsa-miR-7978, hsa-miR-8077, hsa-miR-8080, hsa-miR-8485, hsa-miR-875-3p, hsa-miR-877-3p, hsa-miR-892b, hsa-miR-922, hsa-miR-92a-2-5p, hsa-miR-92a-3p,
hsa-miR-92b-3p, hsa-miR-93-5p, hsa-miR-938, hsa-miR-95-5p, hsa-miR-9500, hsa-miR-96-5p, hsa-miR-98-5p
